nephronophthisis 19
Homo sapiens, Alliance of Genome Resources disease annotations

A nephronophthisis that has material basis in homozygous or compound heterozygous mutation in the DCDC2 gene on chromosome 6p22.

Identifier: DOID:0111126
Synonyms: NPHP19
Parent terms: is a nephronophthisis
Evidence codes: IAGP association of genotype and phenotype

Associated genes (1):
- DCDC2 (doublecortin domain containing 2): implicated, IAGP
